# RP1-261D10.2

Organism: Homo sapiens
Source: miEAA, NPInter mature

microRNAs (1):
hsa-miR-106a-3p
